# phosphatidylcholine metabolic process (GO:0046470)

Organism: Rattus norvegicus
Source: miEAA, GO Annotations indirect mature

microRNAs (1):
- rno-miR-132-3p
